# Fc-gamma receptor signaling pathway

Organism: Macaca mulatta
Source: Gene Ontology annotations
Aspect: biological process
Evidence codes: IBA biological aspect of ancestor; IEA electronic annotation; ISS sequence or structural similarity

The series of molecular signals initiated by the binding of the Fc portion of immunoglobulin G (IgG) to an Fc-gamma receptor on the surface of a target cell, and ending with the regulation of a downstream cellular process, e.g. transcription. The Fc portion of an immunoglobulin is its C-terminal constant region.

Genes annotated directly (2):
- FCER1G (Fc epsilon receptor Ig): involved in, IBA
- FCGR3 (Fc gamma receptor III): involved in, ISS

Genes annotated directly: involved in, IEA (4):
- FCGR1A (Fc gamma receptor Ia)
- LCK (LCK proto-oncogene, Src family tyrosine kinase)
- CD33 (CD33 molecule)
- FCGR2A (Fc gamma receptor IIa)

Further genes annotated to more specific terms (11):
- FCER2 (Fc epsilon receptor II)
- FGR (FGR proto-oncogene, Src family tyrosine kinase)
- YES1 (YES proto-oncogene 1, Src family tyrosine kinase)
- FYN (FYN proto-oncogene, Src family tyrosine kinase)
- MYO1G (myosin IG)
- VAV3 (vav guanine nucleotide exchange factor 3)
- VAV2 (vav guanine nucleotide exchange factor 2)
- SRC (SRC proto-oncogene, non-receptor tyrosine kinase)
- NOS2 (nitric oxide synthase 2)
- VAV1 (vav guanine nucleotide exchange factor 1)
- IFNG (interferon gamma)

Identifier: GO:0038094
Synonyms: Fc-gamma receptor signalling pathway
Parent terms: is a Fc receptor signaling pathway
Child terms with annotated genes: Fc-gamma receptor signaling pathway involved in phagocytosis (11)
